TMEM168
Homo sapiens, miEAA, NPInter mature

microRNAs (61):
hsa-miR-106a-3p, hsa-miR-106b-3p, hsa-miR-1179, hsa-miR-124-3p, hsa-miR-1258, hsa-miR-126-3p, hsa-miR-1279, hsa-miR-1303, hsa-miR-130a-3p, hsa-miR-1323, hsa-miR-143-3p, hsa-miR-153-3p, hsa-miR-17-3p, hsa-miR-199a-3p, hsa-miR-199b-3p, hsa-miR-20a-3p, hsa-miR-20b-3p, hsa-miR-2115-3p, hsa-miR-217-5p, hsa-miR-2278, hsa-miR-2909, hsa-miR-302b-3p, hsa-miR-302c-3p, hsa-miR-302d-3p, hsa-miR-3065-3p,
hsa-miR-3135a, hsa-miR-3146, hsa-miR-3148, hsa-miR-3163, hsa-miR-3166, hsa-miR-32-3p, hsa-miR-330-3p, hsa-miR-34a-3p, hsa-miR-34b-3p, hsa-miR-361-3p, hsa-miR-383-5p, hsa-miR-4272, hsa-miR-4282, hsa-miR-4310, hsa-miR-449c-3p, hsa-miR-452-3p, hsa-miR-495-3p, hsa-miR-506-3p, hsa-miR-513a-3p, hsa-miR-519a-3p, hsa-miR-519b-3p, hsa-miR-519c-3p, hsa-miR-519d-3p, hsa-miR-526b-3p, hsa-miR-532-3p,
hsa-miR-543, hsa-miR-548c-3p, hsa-miR-548o-3p, hsa-miR-548p, hsa-miR-549a-3p, hsa-miR-570-3p, hsa-miR-576-3p, hsa-miR-590-3p, hsa-miR-7-1-3p, hsa-miR-7-2-3p, hsa-miR-93-3p
